Set: PMC8020666-pnas.2015855118.sd09.xlsx-LPS 24 Human DRSG higherRes-Ensemble Gene Id IRF6
Species: Homo sapiens
Database: Enrichr library Rummagene transcription factors
Study: PMC8020666
Set type: gene sets mined from supplementary tables of open-access papers
Resource: https://rummagene.com/

Genes (226):
ABCC3, ABHD5, ABTB2, ADAMTS14, ADCY3, AIF1, AIM2, AMACR, AP1S3, ARFIP1, ARHGAP24, ASGR1, ATG2A, BCAT1, BMP6, BRPF3, C1QTNF1, C2, CARD6, CARMIL3, CASP7, CATSPER1, CCN3, CCR3, CCRL2,
CD302, CD59, CDC42EP5, CEP135, CFB, CHI3L1, CHRNA6, CHRND, CKAP2L, CLDN9, CLEC4F, CMTM2, COL23A1, COMMD10, CR1, CR1L, CREG1, CSF1R, CST6, CTDSPL, CXCR1, CXCR2, DAAM2, DAB2IP, DLG5,
DPEP2, DRAM1, DSC1, DUOX2, DUOXA2, DUSP1, ELOVL7, EPHB1, EXOC3L4, FAM124A, FAM174A, FBXO2, FLRT2, FLT3, FNDC3B, FSD1, FSD1L, FURIN, GCKR, GHRL, GLUL, GNG2, GRIN1, GSDMC, GSN,
GZMB, GZMH, HLA-DRA, HLF, HOMER3, ICAM5, IFNG, IFT57, IGFBP7, IL15, IL22, ILDR1, IMPA2, INKA2, IRGC, ITGB3, ITGB4, JAK2, KCNK5, KCNS1, KL, KY, L1CAM, LAMA3, LAP3,
LOXL3, LRP3, LST1, LTA4H, LUZP1, LY6E, LYAR, MAML2, MCTP1, MED12L, MLC1, MNDA, MS4A3, MSRB2, MYBPH, NECTIN1, NFIX, NIPAL4, NKIRAS1, NLRC4, NPL, NR1H3, NRG1, NT5C3A, OAS3,
OPRL1, OTOF, P2RX1, P2RX4, P2RX5, P2RX7, PABPN1L, PAK1, PAPLN, PC, PDE1C, PGAP1, PHC2, PIM1, PLB1, PLEKHM3, PLIN4, PLIN5, PLXDC1, PLXNB1, PODN, PPFIA4, PPP1R12B, PPP4R4, PRSS23,
PTGFRN, PTK2, PTMS, PTPRD, PTPRF, PYGL, PYHIN1, RAB3C, RAPGEF3, RARRES1, RASAL1, RBP7, RCN3, RHCG, RHOC, RIBC1, RMDN2, SAMD9L, SEMA4A, SEMA6A, SEPTIN4, SHOX2, SLC12A1, SLC16A5, SLC23A2,
SLC24A3, SLC39A11, SLC41A2, SLC4A9, SLC8A3, SLC9A4, SMCO4, SMIM10L1, SOX5, SPATS2L, SPINK1, SPOCD1, SPRY2, SQOR, SSH2, SSTR2, ST14, ST3GAL6, STAB1, STK38L, SYNGR3, SYNJ2, SYT2, TBC1D16, TCF7L2,
TCFL5, TEK, TGFBI, TGM1, THBS1, TICAM1, TIGD3, TMEM268, TNFRSF10A, TNFRSF10B, TNFRSF10C, TNFRSF10D, TNFSF13B, TRIM69, TRPA1, TRPM6, USP43, VCAN, VMO1, VPS8, VSIG4, VSIR, VWF, WARS1, WNT5A,
ZBTB32
